Organism: Homo sapiens
Source: Human Phenotype Ontology gene annotations

Genes with this phenotype in their diseases (97):
- POLG2 (DNA polymerase gamma 2, accessory subunit): mitochondrial DNA depletion syndrome 16 (hepatic type) (OMIM:618528, 1/1)
- PSMB9 (proteasome 20S subunit beta 9): proteasome-associated autoinflammatory syndrome 6 (OMIM:620796, 3/3)
- XK (X-linked Kx blood group antigen, Kell and VPS13A binding protein): XK-related neurodegenerative disease (OMIM:300842, 5/15)
- NSMCE2 (NSE2 SUMO ligase component of SMC5/6 complex): Seckel syndrome 10 (OMIM:617253)
- SC5D (sterol-C5-desaturase): lathosterolosis (OMIM:607330, 1/1)
- OTC (ornithine transcarbamylase): ornithine carbamoyltransferase deficiency (OMIM:311250, 28/38)
- IFT56 (intraflagellar transport 56): biliary, renal, neurologic, and skeletal syndrome (OMIM:619534, 6/6)
- VPS50 (VPS50 subunit of EARP/GARPII complex): neurodevelopmental disorder with microcephaly, seizures, and neonatal cholestasis (OMIM:619685, 2/2)
- TANGO2 (transport and golgi organization 2 homolog): recurrent metabolic encephalomyopathic crises-rhabdomyolysis-cardiac arrhythmia-intellectual disability syndrome (OMIM:616878, 6/6)
- PEX14 (peroxisomal biogenesis factor 14): peroxisome biogenesis disorder 13A (Zellweger) (OMIM:614887, 1/1)
- VPS33B (VPS33B late endosome and lysosome associated): Progressive Familial Intrahepatic Cholestasis 12 (OMIM:620010, 2/3)
- HMGCL (3-hydroxy-3-methylglutaryl-CoA lyase): 3-hydroxy-3-methylglutaric aciduria (OMIM:246450, 14/20)
- GAA (alpha glucosidase): Pompe disease, late-onset (OMIM:621314, 5/5)
- COG7 (component of oligomeric golgi complex 7): COG7-congenital disorder of glycosylation (OMIM:608779, 3/3)
- LIPA (lipase A, lysosomal acid type): lysosomal acid lipase deficiency (OMIM:278000, 4/5)
- TWNK (twinkle mtDNA helicase): mitochondrial DNA depletion syndrome 7 (hepatocerebral type) (OMIM:271245, 1/2)
- USP53 (ubiquitin specific peptidase 53): cholestasis, progressive familial intrahepatic, 7, with or without hearing loss (OMIM:619658, 3/3)
- SLC2A2 (solute carrier family 2 member 2): glycogen storage disease due to GLUT2 deficiency (OMIM:227810, 2/3); Fanconi-Bickel syndrome (ORPHA:2088, occasional)
- MRPL44 (mitochondrial ribosomal protein L44): infantile hypertrophic cardiomyopathy due to MRPL44 deficiency (OMIM:615395, 1/2)
- CYP7B1 (cytochrome P450 family 7 subfamily B member 1): Congenital bile acid synthesis defect type 3 (ORPHA:79302, frequent); congenital bile acid synthesis defect 3 (OMIM:613812, 1/1)
- DEF6 (DEF6 guanine nucleotide exchange factor): immunodeficiency 87 and autoimmunity (OMIM:619573, 1/3)
- DOCK2 (dedicator of cytokinesis 2): DOCK2 deficiency (OMIM:616433, 1/5)
- HMOX1 (heme oxygenase 1): heme oxygenase 1 deficiency (OMIM:614034, 1/1)
- NAXD (NAD(P)HX dehydratase): NAD(P)HX dehydratase deficiency (ORPHA:555402, occasional)
- RRAGC (Ras related GTP binding C): Long-Olsen-Distelmaier syndrome (OMIM:620609, 4/4)
- SLC37A4 (solute carrier family 37 member 4): congenital disorder of glycosylation, type IIw (OMIM:619525, 8/8)
- KLF1 (KLF transcription factor 1): congenital dyserythropoietic anemia type IVb (OMIM:620969, 6/8)
- SLC22A5 (solute carrier family 22 member 5): systemic primary carnitine deficiency disease (OMIM:212140, 1/5)
- IL27RA (interleukin 27 receptor subunit alpha): Immunodeficiency 134 (Epstein-Barr virus-specific) (OMIM:621405, 1/1)
- PRKCD (protein kinase C delta): autoimmune lymphoproliferative syndrome, type III caused by mutation in PRKCD (OMIM:615559, 1/1)
- PIGL (phosphatidylinositol glycan anchor biosynthesis class L): CHIME syndrome (OMIM:280000, 1/2)
- MOGS (mannosyl-oligosaccharide glucosidase): MOGS-congenital disorder of glycosylation (OMIM:606056, 1/1)
- NFS1 (NFS1 cysteine desulfurase): combined oxidative phosphorylation deficiency 52 (OMIM:619386, 3/3)
- MPV17 (mitochondrial inner membrane protein MPV17): mitochondrial DNA depletion syndrome 6 (hepatocerebral type) (OMIM:256810, 21/24)
- CAV3 (caveolin 3): distal myopathy Tateyama type (OMIM:614321, 1/1)
- CPT2 (carnitine palmitoyltransferase 2): carnitine palmitoyl transferase II deficiency, neonatal form (OMIM:608836, 3/3)
- ASL (argininosuccinate lyase): argininosuccinic aciduria (OMIM:207900)
- SLC25A13 (solute carrier family 25 member 13): neonatal intrahepatic cholestasis due to citrin deficiency (OMIM:605814, 3/3)
- OCRL (OCRL inositol polyphosphate-5-phosphatase): Dent disease type 2 (OMIM:300555, 2/5)
- NPHP3 (nephrocystin 3): Renal-hepatic-pancreatic dysplasia (ORPHA:294415, frequent)
- NEK8 (NIMA related kinase 8): Renal-hepatic-pancreatic dysplasia (ORPHA:294415, frequent)
- HMGCS2 (3-hydroxy-3-methylglutaryl-CoA synthase 2): 3-hydroxy-3-methylglutaryl-CoA synthase deficiency (OMIM:605911, 1/1)
- DNAJC19 (DnaJ heat shock protein family (Hsp40) member C19): 3-methylglutaconic aciduria type 5 (OMIM:610198, 8/18)
- EARS2 (glutamyl-tRNA synthetase 2, mitochondrial): leukoencephalopathy-thalamus and brainstem anomalies-high lactate syndrome (OMIM:614924, 1/1)
- HADHB (hydroxyacyl-CoA dehydrogenase trifunctional multienzyme complex subunit beta): mitochondrial trifunctional protein deficiency 2 (OMIM:620300, 1/1)
- GALT (galactose-1-phosphate uridylyltransferase): classic galactosemia (OMIM:230400, 1/2)
- AHCY (adenosylhomocysteinase): hypermethioninemia with deficiency of S-adenosylhomocysteine hydrolase (OMIM:613752, 1/1)
- SMPD1 (sphingomyelin phosphodiesterase 1): Niemann-Pick disease type A (OMIM:257200, 10/10)
- UBR1 (ubiquitin protein ligase E3 component n-recognin 1): Johanson-Blizzard syndrome (OMIM:243800, 1/1)
- AMACR (alpha-methylacyl-CoA racemase): congenital bile acid synthesis defect 4 (OMIM:214950, 1/1)
- APOE (apolipoprotein E): sea-blue histiocyte syndrome (OMIM:269600, 1/1)
- CPT1A (carnitine palmitoyltransferase 1A): carnitine palmitoyl transferase 1A deficiency (OMIM:255120, 1/1)
- PEX1 (peroxisomal biogenesis factor 1): peroxisome biogenesis disorder 1A (Zellweger) (OMIM:214100, 2/2)
- MRPL3 (mitochondrial ribosomal protein L3): combined oxidative phosphorylation defect type 9 (OMIM:614582, 4/5)
- PEX2 (peroxisomal biogenesis factor 2): peroxisome biogenesis disorder 5A (Zellweger) (OMIM:614866, 2/4)
- COG8 (component of oligomeric golgi complex 8): COG8-congenital disorder of glycosylation (OMIM:611182, 1/1)
- TMEM165 (transmembrane protein 165): TMEM165-congenital disorder of glycosylation (OMIM:614727, 4/4)
- PEPD (peptidase D): prolidase deficiency (OMIM:170100, 4/4)
- NR1H4 (nuclear receptor subfamily 1 group H member 4): cholestasis, progressive familial intrahepatic, 5 (OMIM:617049, 4/4)
- PCK1 (phosphoenolpyruvate carboxykinase 1): Phosphoenolpyruvate carboxykinase deficiency (ORPHA:2880, frequent)
- WDR83OS (WD repeat domain 83 opposite strand): neurodevelopmental disorder with variable familial hypercholanemia (OMIM:621016, 6/13)
- PGM1 (phosphoglucomutase 1): PGM1-congenital disorder of glycosylation (OMIM:614921, 11/11)
- VMA12 (vacuolar ATPase assembly factor VMA12): TMEM199-CDG (OMIM:616829, 7/7)
- APOB (apolipoprotein B): familial hypobetalipoproteinemia 1 (OMIM:615558, 3/3)
- DHDDS (dehydrodolichyl diphosphate synthase subunit): (OMIM:621567, 1/1)
- LARGE1 (LARGE xylosyl- and glucuronyltransferase 1): muscular dystrophy-dystroglycanopathy (congenital with brain and eye anomalies), type A6 (OMIM:613154, 1/2)
- UQCRB (ubiquinol-cytochrome c reductase binding protein): mitochondrial complex III deficiency nuclear type 3 (OMIM:615158, 1/1)
- RC3H1 (ring finger and CCCH-type domains 1): hemophagocytic lymphohistiocytosis, familial, 6 (OMIM:618998, 1/1)
- SLC51B (SLC51 subunit beta): bile acid malabsorption, primary, 2 (OMIM:619481, 2/2)
- PACSIN3 (protein kinase C and casein kinase substrate in neurons 3): congenital myopathy 27 (OMIM:621343, 2/3)
- BAAT (bile acid-CoA:amino acid N-acyltransferase): bile acid conjugation defect 1 (OMIM:619232, 3/7)
- SEMA7A (semaphorin 7A (JohnMiltonHagen blood group)): cholestasis, progressive familial intrahepatic, 11 (OMIM:619874, 1/1)
- VPS13A (vacuolar protein sorting 13 homolog A): Choreoacanthocytosis (ORPHA:2388, very rare)
- HMGCR (3-hydroxy-3-methylglutaryl-CoA reductase): muscular dystrophy, limb-girdle, autosomal recessive 28 (OMIM:620375, 4/6)
- GBA1 (glucosylceramidase beta 1): Fetal Gaucher disease (ORPHA:85212, frequent)
- SCO1 (synthesis of cytochrome C oxidase 1): mitochondrial complex IV deficiency, nuclear type 4 (OMIM:619048, 1/1)
- MYO5B (myosin VB): cholestasis, progressive familial intrahepatic, 10 (OMIM:619868, 5/5)
- FHL1 (four and a half LIM domains 1): Uruguay faciocardiomusculoskeletal syndrome (OMIM:300280, 1/3)
- KIF12 (kinesin family member 12): cholestasis, progressive familial intrahepatic, 8 (OMIM:619662, 3/3)
- LDB3 (LIM domain binding 3): cardiomyopathy, dilated, 2l (OMIM:621237, 1/1)
- IARS1 (isoleucyl-tRNA synthetase 1): growth retardation, intellectual developmental disorder, hypotonia, and hepatopathy (OMIM:617093, 2/4)
- SUCLG1 (succinate-CoA ligase GDP/ADP-forming subunit alpha): mitochondrial DNA depletion syndrome 9 (OMIM:245400, 1/1)
- DPYS (dihydropyrimidinase): dihydropyrimidinuria (OMIM:222748, 1/1)
- WRN (WRN RecQ like helicase): Werner syndrome (OMIM:277700, 1/1)
- PCK2 (phosphoenolpyruvate carboxykinase 2, mitochondrial): Phosphoenolpyruvate carboxykinase deficiency (ORPHA:2880, frequent)
- PSKH1 (protein serine kinase H1): cholestasis, progressive familial intrahepatic, 13 (OMIM:620962, 1/1)
- MARS1 (methionyl-tRNA synthetase 1): severe early-onset pulmonary alveolar proteinosis due to MARS deficiency (OMIM:615486, 19/29)
- MRPS2 (mitochondrial ribosomal protein S2): combined oxidative phosphorylation deficiency 36 (OMIM:617950, 1/2)
- LYRM4 (LYR motif containing 4): combined oxidative phosphorylation deficiency 19 (OMIM:615595, 1/2)
- TRMT10C (tRNA methyltransferase 10C, mitochondrial RNase P subunit): combined oxidative phosphorylation defect type 30 (OMIM:616974, 1/2)
- B4GALT1 (beta-1,4-galactosyltransferase 1): B4GALT1-congenital disorder of glycosylation (OMIM:607091, 1/1); (OMIM:620364)
- ATP6AP1 (ATPase H+ transporting accessory protein 1): immunodeficiency 47 (OMIM:300972, 1/1)
- LYN (LYN proto-oncogene, Src family tyrosine kinase): autoinflammatory disease, systemic, with vasculitis (OMIM:620376, 2/2)
- PEX16 (peroxisomal biogenesis factor 16): peroxisome biogenesis disorder 8A (Zellweger) (OMIM:614876)
- HADHA (hydroxyacyl-CoA dehydrogenase trifunctional multienzyme complex subunit alpha): mitochondrial trifunctional protein deficiency 1 (OMIM:609015, 7/15)
- ATP7B (ATPase copper transporting beta): Wilson disease (OMIM:277900, 17/18)
- LMNA (lamin A/C): familial partial lipodystrophy, Dunnigan type (OMIM:151660, 3/6)

Genes in whose patients this phenotype was looked for and not seen (1):
- RRM1 (ribonucleotide reductase catalytic subunit M1): progressive external ophthalmoplegia with mitochondrial dna deletions, autosomal recessive 6 (OMIM:620647, 0/5)

Phenotype: Elevated circulating aspartate aminotransferase concentration
The concentration of aspartate aminotransferase (AST) in the blood circulation is above the upper limit of normal.
Identifier: HP:0031956
Synonyms: Aspartate aminotransferase increased; Elevated serum aspartate aminotransferase; Elevated serum AST; Elevated serum glutamic oxaloacetic transaminase
Parent terms: is a Elevated circulating hepatic transaminase concentration
